Organism: Homo sapiens
Source: Enrichr library Jensen DISEASES
Set type: genes associated with a disease
Resource: http://diseases.jensenlab.org/

Genes (9):
- AP3B1 (adaptor related protein complex 3 subunit beta 1)
- BLOC1S3 (biogenesis of lysosomal organelles complex 1 subunit 3)
- BLOC1S6 (biogenesis of lysosomal organelles complex 1 subunit 6)
- DTNBP1 (dystrobrevin binding protein 1)
- HPS1 (HPS1 biogenesis of lysosomal organelles complex 3 subunit 1)
- HPS3 (HPS3 biogenesis of lysosomal organelles complex 2 subunit 1)
- HPS4 (HPS4 biogenesis of lysosomal organelles complex 3 subunit 2)
- HPS5 (HPS5 biogenesis of lysosomal organelles complex 2 subunit 2)
- HPS6 (HPS6 biogenesis of lysosomal organelles complex 2 subunit 3)

Set: Hermansky-Pudlak syndrome
